Gene set: LINC01385
Species: Homo sapiens
Database: Enrichr library lncHUB lncRNA Co-Expression
Set type: genes whose expression correlates most with the named gene across public RNA-seq samples
Resource: https://amp.pharm.mssm.edu/lnchub/

Genes (100):
- RSRC1 (arginine and serine rich coiled-coil 1)
- IRX5 (iroquois homeobox 5)
- C6orf141 (chromosome 6 open reading frame 141)
- UBE2F (ubiquitin conjugating enzyme E2 F (putative))
- TPBG (trophoblast glycoprotein)
- BZW1 (basic leucine zipper and W2 domains 1)
- SERTAD4 (SERTA domain containing 4)
- PMAIP1 (phorbol-12-myristate-13-acetate-induced protein 1)
- E2F7 (E2F transcription factor 7)
- ELP2 (elongator acetyltransferase complex subunit 2)
- FAM220A (family with sequence similarity 220 member A)
- TSPAN13 (tetraspanin 13)
- CHMP5 (charged multivesicular body protein 5)
- BAG4 (BAG cochaperone 4)
- GATA3 (GATA binding protein 3)
- LRRCC1 (leucine rich repeat and coiled-coil centrosomal protein 1)
- VBP1 (VHL binding protein 1)
- ARSJ (arylsulfatase family member J)
- ZNF92 (zinc finger protein 92)
- TLK2 (tousled like kinase 2)
- NKAIN1 (sodium/potassium transporting ATPase interacting 1)
- LTAP1 (lipid transport auxiliary protein 1)
- GPN1 (GPN-loop GTPase 1)
- PSRC1 (proline and serine rich coiled-coil 1)
- PNMT (phenylethanolamine N-methyltransferase)
- LMX1B (LIM homeobox transcription factor 1 beta)
- TRIM36 (tripartite motif containing 36)
- YWHAQ (tyrosine 3-monooxygenase/tryptophan 5-monooxygenase activation protein theta)
- GNPNAT1 (glucosamine-phosphate N-acetyltransferase 1)
- FGFR1 (fibroblast growth factor receptor 1)
- SLC39A6 (solute carrier family 39 member 6)
- FBLN5 (fibulin 5)
- TEX13A (testis expressed 13A)
- HAUS1 (HAUS augmin like complex subunit 1)
- DCBLD1 (discoidin, CUB and LCCL domain containing 1)
- BUB3 (BUB3 mitotic checkpoint protein)
- POT1 (protection of telomeres 1)
- TMEM209 (transmembrane protein 209)
- CENPQ (centromere protein Q)
- DDHD2 (DDHD domain containing 2)
- COIL (coilin)
- TMX1 (thioredoxin related transmembrane protein 1)
- ADAM9 (ADAM metallopeptidase domain 9)
- DHX40 (DEAH-box helicase 40)
- DCPH1 (damage control phosphatase 1)
- SKA2 (spindle and kinetochore associated complex subunit 2)
- FGF5 (fibroblast growth factor 5)
- AMZ2 (archaelysin family metallopeptidase 2)
- TM2D2 (TM2 domain containing 2)
- RRM1 (ribonucleotide reductase catalytic subunit M1)
- ACTL6A (actin like 6A)
- SLC35D4 (solute carrier family 35 member D4)
- TESMIN (testis expressed metallothionein like protein)
- CBX1 (chromobox 1)
- LETM2 (leucine zipper and EF-hand containing transmembrane protein 2)
- FSIP1 (fibrous sheath interacting protein 1)
- LRRIQ3 (leucine rich repeats and IQ motif containing 3)
- AFF3 (ALF transcription elongation factor 3)
- LSM1 (LSM1 homolog, mRNA degradation associated)
- ELOVL2 (ELOVL fatty acid elongase 2)
- IL20 (interleukin 20)
- PSMD2 (proteasome 26S subunit ubiquitin receptor, non-ATPase 2)
- TGIF2LY (TGFB induced factor homeobox 2 like Y-linked)
- SMG8 (SMG8 nonsense mediated mRNA decay factor)
- MRPS23 (mitochondrial ribosomal protein S23)
- TSPAN5 (tetraspanin 5)
- VAV3 (vav guanine nucleotide exchange factor 3)
- MLF1 (myeloid leukemia factor 1)
- HEBP1 (heme binding protein 1)
- SUB1 (SUB1 regulator of transcription)
- SIX4 (SIX homeobox 4)
- SLC35F4 (solute carrier family 35 member F4)
- RAD21 (RAD21 cohesin complex component)
- HLTF (helicase like transcription factor)
- ZNF703 (zinc finger protein 703)
- B3GALNT1 (beta-1,3-N-acetylgalactosaminyltransferase 1 (Globoside blood group))
- GPR88 (G protein-coupled receptor 88)
- SSR3 (signal sequence receptor subunit 3)
- SNX6 (sorting nexin 6)
- ARL6IP6 (ARF like GTPase 6 interacting protein 6)
- COPG2 (coat protein complex I subunit gamma 2)
- METTL2A (methyltransferase 2A, tRNA N3-cytidine)
- CEP85 (centrosomal protein 85)
- CSDE1 (cold shock domain containing E1)
- TBC1D9 (TBC1 domain family member 9)
- INSYN2A (inhibitory synaptic factor 2A)
- NMD3 (NMD3 ribosome export adaptor)
- SLC30A8 (solute carrier family 30 member 8)
- LINC03042 (long independently transcribed non-coding RNA 3042)
- USP1 (ubiquitin specific peptidase 1)
- NHERF1 (NHERF family PDZ scaffold protein 1)
- KCNJ3 (potassium inwardly rectifying channel subfamily J member 3)
- DNAJC12 (DnaJ heat shock protein family (Hsp40) member C12)
- FOXD1 (forkhead box D1)
- COX6C (cytochrome c oxidase subunit 6C)
- ZNHIT6 (zinc finger HIT-type containing 6)
- TMEM150C (transmembrane protein 150C)
- ENOPH1 (enolase-phosphatase 1)
- NSD3 (nuclear receptor binding SET domain protein 3)
- NTAQ1 (N-terminal glutamine amidase 1)
